Transcription factor: ASH1L (ASH1 like histone lysine methyltransferase)
Species: Homo sapiens
Database: ChEA3 tissue library, endocrine glands
Content: genes co-expressed with the factor in samples of this tissue

Co-expressed genes (300):
SON, TSC1, TET2, POU2F1, SCAF8, ATP8A2P2, KDM6A, ZNF782, DIP2B, UBR4, TNKS2, PUM1, DDX6, RP11-456P18.2, KIDINS220, RPL12P24, CHD2, TRPM7, WDR26, ZFYVE26, RP11-18B3.3, NFAT5, SBNO1, RP11-767N6.2, ZBTB40,
TET3, CCDC17, LHX4, CEP162, ZNF292, IGF2R, LATS2, GAPVD1, SMG1, UBXN7, REC114, GPBP1L1, POU5F1P4, USP32, AP5Z1, UBR5, ATG14, POU4F3, FBXW7, MAP3K19, GATAD2B, HELZ, RC3H2, RC3H1, MYSM1,
RP11-46A10.8, NUTM2E, OGFOD1P1, VPS41, SLC23A1, SLC12A6, LZTFL1, EP300, RB1CC1, RAB3GAP2, CCDC83, ZNF207, ATP6V0D1, TRHR, ATP6V1C1, TAF2, KLHL24, TEX10, AC006539.3, TCF24, KANSL1, RLF, MED13, GHC-602D8.2, APOBEC4,
RRP8, KLHL11, MXD1, PDC, CHRM4, RAPGEF6, OGA, ATF7IP, XKR6, KYAT1, RP11-14I17.1, PSMA2P1, LINGO3, ADAM20, KRT18P4, ASXL2, IQCJ, ERBIN, ZNF654, TMBIM6, HECTD2, PREPL, RBM15, XRN1, KDM5C,
TNKS, RP11-46A10.6, SNX8, ZBED6, RP11-393I2.2, PHF20L1, CLK3P2, AFF4, WASHC5, SLC25A44, NPM1P26, CHM, FHIP1A, FREY1, WDR49, RASAL2, RBM19, FBXO28, MARK2P8, RP11-417N10.3, AP004290.1, OVGP1, JMJD1C, KMT2A, OR2L13,
WASHC2C, OSTM1, CCDC186, VPS13B, IQUB, MARK2P17, HEXB, ARHGAP12, SLC43A1, BRAF, CLTC, ATP6V1H, RP11-392O18.2, RNF114, TP53BP1, POU1F1, RP1-232L22__A.1, AGFG1, UAP1L1, SAMD8, FLCN, CICP16, ZNF317, ANKRD17, PPP6R3,
RP11-365D23.2, AP004289.1, RP11-173A8.2, ADAM11, ERCC6L2, ZNF79, RP11-45M22.4, ZFYVE1, CLDN19, UTP20, SMG1P3, DLX2, AC007279.2, CREBRF, RNF185, RP11-361M10.3, ZMYM4, PRDX3P3, SPAG9, PCF11, INTS2, LIN54, ATP13A3, NEMP1, MFAP3,
PPP1R15A, RP3-521E19.3, LGALS8, RP11-1006G14.5, RP11-737O24.3, DPPA2P2, ANKHD1, MEP1B, CCNT1, TMEM38B, RP11-274B21.1, LAMP1, AKAP17BP, RP11-430G17.1, WASHC2A, MRPS15P1, TRAPPC8, RP5-1065J22.4, WASHC4, RRAGD, TOGARAM1, NUFIP2, CCNT2, CEP350, ADNP2,
HNRNPC, ZNF441, QSOX2, LPP, FNDC3A, KHDC4, CAMSAP2, AC004945.1, TAS2R9, TP53INP1, PLD6, RP11-157K17.5, KMT2C, TEAD1, SYNRG, ZNF35, DYRK1A, REV3L, ATF6, UBE4A, SRP72P2, GALR2, MARK3P3, ZNF300, TAS2R3,
SEC61A2, NF1, NEU1, MKLN1, SLFN12, BRWD3, SDAD1P1, TAF5, PEA15, MICU1, TMPPE, CELF1, RBM33, ARL5B, PPT1, UVRAG, SCYL2, SAMD11P1, ATXN1L, KPNA4, RP3-522J7.5, RAB5CP2, RP1-102G20.2, ARHGAP5, GLA,
MEX3C, RP11-1070B7.3, RBM27, CTD-2540L5.9, SLC25A39P1, BDP1, SKIL, SLC10A5P1, CHIC1, AFTPH, MARK2P6, ARIH1, EIF5, NUP58, FOXD4L6, RP11-727F15.14, OR5AU1, HMGB1P7, FAM186B, SYNJ1, KLRC3, PPRC1, EEF2, MTCYBP32, DCDC2C,
OR2L2, NOC3L, PRSS37, AC006355.3, FUBP1, SIRT1, LY96, ASCC3, RP11-468O2.1, SLC68A2P, ARL8B, GBF1, TLK2, SFPQ, ZKSCAN8, PEAK1, CTD-2522E6.4, EPC1, LPIN2, MTCO1P4, GTF2H1, ST13P21, UHMK1, ELL, CHD8
